Organism: Mus musculus
Source: Rat Genome Database disease ontology annotations
Evidence codes: IAGP association of genotype and phenotype; IMP mutant phenotype; ISO sequence orthology

Genes annotated directly (2):
- Fgfr3 (fibroblast growth factor receptor 3): IAGP from MouseDO; IMP PMID:11181569; ISO from ClinVar PMID:10; 3 more
- Hspg2 (perlecan (heparan sulfate proteoglycan 2)): IAGP from MouseDO

Further genes annotated to more specific terms (4):
B4galt7, Col1a1, Col2a1, Dync2h1

Disease: thanatophoric dysplasia
An osteochondrodysplasia that results in short arms and legs with excess folds of skin.
Identifier: DOID:13481
Synonyms: Thanatophoric Dwarfism; Thanatophoric Dwarfisms; thanatophoric dysplasias; thanatophoric short stature
Parent terms: is a osteochondrodysplasia; is a achondroplasia; is a Infant, Newborn, Diseases; is a Congenital Limb Deformities
Child terms with annotated genes: Torrance type platyspondylic dysplasia (5); Thanatophoric Dysplasia, Type II (1); Thanatophoric Dysplasia, Type I (1)
